# HSF5 (heat shock transcription factor 5)

Organism: Homo sapiens
Source: ChEA3 tissue library, cervix
Content: genes co-expressed with the factor in samples of this tissue

Co-expressed genes (300):
MFRP, LGR6, PTCRA, TMEM235, GH1, CATSPERD, ALYREF, PYDC1, ART5, WDR73, CTD-2396E7.7, C3P1, NMRK2, RP11-356C4.6, AC005102.1, IQCJ, MYCLP2, IGFALS, TRPC2, AL031601.5, AC016716.1, GS1-393G12.13, MTND4P7, F2, ZNF70P1,
MYBPC3, TSNAXIP1, TFAP2D, TRIM80P, BEST2, GPR32P1, STPG3, GH2, RP11-216M21.4, RP5-1189B24.1, LINGO3, MYADML2, RP11-549B18.3, COX6B1P6, SPATA22, CTB-60E11.12, RP11-149F8.4, IQCF5, PTCHD3, MYO7B, CATSPERQ, NDUFA3P2, RP4-592A1.4, GRIN3B, RPS7P2,
CTD-2008P7.7, POM121L10P, RP11-402P6.15, GALP, RP11-578F21.6, PRSS57, AC026369.1, RP11-20I23.3, PABPN1L, CDH16, HIPK4, RPS2P52, CTD-2571L23.9, COX6CP7, AC138517.5, RSPH6A, RPL7AP64, CBX3P7, TNXA, MRPS5P4, TOMM22P3, BP-2171C21.4, SEMA3G, RP11-345P4.11, AP006294.2,
MED15P4, C19orf67, ZIM2, GPR88, LYZL6, RP11-14N4.1, RP11-61D1.3, GSC, RP11-72M10.4, XXBAC-BPG111L9.8, MTATP6P20, AC037459.4, RP11-154P18.2, GTF2IP13, RP11-761B3.1, RNASE8, CTB-180A7.8, RP11-45M22.4, CTF2P, CRHR1, CTB-147N14.7, RP11-972P1.8, RP11-12A20.4, CTB-147N14.4, COL1A2,
ANTKMT, AC026954.6, RP11-44N21.2, PLAAT5, FGF7, RP1-69B13.2, STK11, PWWP3B, AC083822.2, FUT5, B4GALNT2P1, NTF6A, LA16C-4G1.4, PLEKHF1, CICP8, GREP1, OR13C2, CASKIN1, RP11-788A1.1, RP11-561C5.7, ARHGAP23P1, DYNLT4, RGS9BP, CST11, SLC25A25,
TENT5B, RP4-798A17.5, TBC1D3E, CCDC78, CAPN6, AC002310.13, NPW, SNAP91, CTD-3074O7.7, SAMD14, CICP3, RP4-733B9.1, GPC6, PRRX1, RHOQ, SYNDIG1, MEDAG, AC092159.1, YIPF7, AC018892.3, ADRA2B, BHLHA9, RP11-255H23.5, SNRPGP1, COL24A1,
C8G, RP11-678B3.1, IL17C, GTSF1L, SMPD4P1, U91328.2, RP11-934B9.3, KERA, CICP11, C1S, MAMDC4, PCDHGA3, MAN1A1, RP11-22N12.2, RBM24, NTAN1P3, SPMAP1, KRTAP17-1, RP11-50I19.1, APC2, WT1, GGTLC4P, HGF, LOC100421166, RP5-862K6.4,
C1QTNF5, HOXD13, RPL31P40, CCDC74B, DNASE1L2, WNT2, TMEM100, ATP5PBP5, SERTM1, DCN, PCDHA7, DAPK3, GPR62, CYBRD1, TRIM51JP, HOXD12, PAM, BCL2L10, C8orf48, RP11-310E22.6, XXBAC-BPG111L9.11, ZNF652P1, RP11-440D17.6, OR7E154P, RP11-216L13.21,
LRCH2, TACR3, DAP3P1, CXCL12, RP11-220I1.4, CEMIP, PDGFRA, RP11-116B13.1, MLC1, RAB23, MCHR1, PCDHA6, VAT1L, CRACR2B, SLC40A1, TPST1, CATSPER4, COL14A1, ZEB1, NR1D2, FAM20A, EFEMP2, SERPINF1, PENK, SMPDL3A,
FBXL9P, PCDHA2, WIPI1, LIMS4, C1R, ANKRD26P3, OVOL3, HEPH, SLC2A10, NIPAL2, ABCA6, GNG8, IRS1, LUM, TAC1, TRPC3, CTSO, MMP2, SLC25A47, IGHV1OR15-6, CDO1, COL6A3, MASP1, PCDHB3, PLPP4,
C8orf82, RP11-424E7.6, KYNUP1, CILP2, ATOSB, SELENOP, CIMIP2A, AKAP19, PURG, KCND2, CTSK, CAMK1G, CIAO3, CNTN6, TPRN, EBF3, CATSPERT, DNM1P47, PTH1R, RP11-517P14.7, HFM1, CPXM1, FBLN1, DOK5, B3GALNT2P1,
RND3, STON1, SPHKAP, EVX2, MAP6, TMEM196, CNTN4, FMOD, COX6CP4, SLC26A1, RP4-655L22.4, RP11-299A16.1, PAMR1, ANGPTL2, MAP1A, NLGN1, RP11-452D2.2, XPNPEP2, FAP, CNRIP1, CD248, MAGEH1, PCDHGB4, GPSM1, CSHL1
